Organism: Macaca mulatta
Source: Gene Ontology annotations
Aspect: biological process
Evidence codes: IEA electronic annotation

Genes annotated directly (1):
- TREM2 (triggering receptor expressed on myeloid cells 2): involved in, IEA

GO term: positive regulation of engulfment of apoptotic cell
Any process that activates or increases the frequency, rate or extent of engulfment of apoptotic cell.
Identifier: GO:1901076
Synonyms: positive regulation of engulfment of apoptotic cell corpse; positive regulation of engulfment of cell corpse; up regulation of engulfment of apoptotic cell; up regulation of engulfment of apoptotic cell corpse; up regulation of engulfment of cell corpse; up-regulation of engulfment of apoptotic cell
Parent terms: is a positive regulation of phagocytosis, engulfment; is a regulation of engulfment of apoptotic cell; is a positive regulation of apoptotic cell clearance
Regulates: positively regulates engulfment of apoptotic cell
